Organism: Homo sapiens
Source: Probes & Drugs

Targets (22):
- KDM4E (lysine demethylase 4E): biochemical pActivity 5.45
- FBXO3 (F-box protein 3): biochemical pActivity 4.35
- ADRA2B (adrenoceptor alpha 2B): agonist; drug target
- ADRA1A (adrenoceptor alpha 1A): agonist; cellular pActivity 4.89
- ADRA1D (adrenoceptor alpha 1D): agonist; drug target
- POLB (DNA polymerase beta): biochemical pActivity 5.2
- PMP22 (peripheral myelin protein 22): biochemical pActivity 4.57
- NPSR1 (neuropeptide S receptor 1): biochemical pActivity 4.9
- ADRA1B (adrenoceptor alpha 1B): agonist; drug target
- GMNN (geminin DNA replication inhibitor): biochemical pActivity 4.85
- LMNA (lamin A/C): biochemical pActivity 4.8
- MAPT (microtubule associated protein tau): biochemical pActivity 5.4
- ADRA2A (adrenoceptor alpha 2A): agonist; drug target
- HPGD (15-hydroxyprostaglandin dehydrogenase): biochemical pActivity 5.98
- SLC6A2 (solute carrier family 6 member 2): inverse agonist
- ALDH1A1 (aldehyde dehydrogenase 1 family member A1): biochemical pActivity 6.3
- ADRB1 (adrenoceptor beta 1): agonist; drug target
- ADRB3 (adrenoceptor beta 3): agonist; drug target
- DRD2 (dopamine receptor D2): agonist
- ADRB2 (adrenoceptor beta 2): agonist, partial agonist; biochemical pActivity 5.6
- CHRM2 (cholinergic receptor muscarinic 2): cellular pActivity 4.77
- ADRA2C (adrenoceptor alpha 2C): agonist; drug target

Compound: ephedrine
